Organism: Homo sapiens
Source: Human Reference Atlas ASCT+B tables
Organ: allen brain
References: Siletti, Kimberly et al. 2022. "Transcriptomic diversity of cell types across the adult human brain." bioRxiv. https://doi.org/10.1101/2022.10.12.511898; https://doi.org/10.1101/2022.10.12.511898

Gene markers (3):
CTB-57H20.1, VIPR2, RP11-484I6.9

Cell type: ULIT_134, allen brain
Located in: cerebral cortex
